response to glucagon
Sus scrofa, Gene Ontology annotations

Any process that results in a change in state or activity of a cell or an organism (in terms of movement, secretion, enzyme production, gene expression, etc.) as a result of a glucagon stimulus.

Identifier: GO:0033762
Synonyms: response to glucagon stimulus
Parent terms: is a response to peptide hormone
Child terms with annotated genes: cellular response to glucagon stimulus (6)
Aspect: biological process
Evidence codes: IEA electronic annotation

Genes annotated directly (2):
- CRY1 (cryptochrome circadian regulator 1): involved in, IEA
- CREB1 (cAMP responsive element binding protein 1): involved in, IEA

Further genes annotated to more specific terms (6):
GLP1R PRKAR1A GNAS GCG GCGR GLP2R
